Organism: Homo sapiens
Source: MSigDB 2026.2.Hs, Human Phenotype Ontology

Members (33):
EPS15L1, SF3B4, SMOC1, NIPBL, RIPK4, DLX6, SMC3, DLX5, HDAC8, GLI3, WNT7A, HOXD13, DLL4, TP63, RECQL4, LRP4, ERI1, FBXW4, SEM1, SMC1A, PORCN, NSDHL, RAD21, APC, MBTPS2,
WNT10B, FAAP100, DONSON, H4C3, MAU2, BRD4, CYP26B1, BTRC

Gene list: HP_OLIGODACTYLY
Oligodactyly. A developmental defect resulting in the presence of fewer than the normal number of digits. [https://orcid.org/0000-0002-0736-9199]
Exact source: HP:0012165
